ldlr
Homo sapiens, Harmonizome dataset GeneRIF Biological Term Annotations

low density lipoprotein receptor. The low density lipoprotein receptor (LDLR) gene family consists of cell surface proteins involved in receptor-mediated endocytosis of specific ligands. Low density lipoprotein (LDL) is normally bound at the cell membrane and taken into the cell ending up in lysosomes where the protein is degraded and the cholesterol is made available for repression of microsomal enzyme 3-hydroxy-3-methylglutaryl coenzyme A (HMG CoA) reductase, the rate-limiting step in cholesterol synthesis. At the same time, a reciprocal stimulation of cholesterol ester synthesis takes place. Mutations in this gene cause the autosomal dominant disorder, familial hypercholesterolemia. Alternate splicing results in multiple transcript variants.[provided by RefSeq, Sep 2010] (NCBI Entrez Gene Database, 3949)

Set type: biological term
Association: gene-biological term associations from literature-supported statements describing functions of genes
Measurement: association by literature curation

Genes (48):
LRPAP1, APOE, LDLRAP1, F8, VLDLR, APOH, CETP, HMGCR, LDLR, PCSK9, LRP1, FCHO2, KLF9, SMARCA4, ATF3, INSR, SRSF10, MTOR, ACE, NR1H3, KLF4, RETN, HNRNPD, APOA1, UBE2D1,
PARK7, TLR2, ANXA2, LRP8, APOB, MTHFR, EGFR, NR4A1, CEBPB, CRP, CORIN, MIR27A, CLU, SREBF2, SCARB1, DAB2, MMP9, KLF13, MYLIP, SREBF1, TP53, ABCA1, AP1B1
